positive regulation of exocytosis (GO:0045921)
Rattus norvegicus, miEAA, GO Annotations indirect mature

microRNAs (12):
rno-miR-494-3p, rno-miR-29a-3p, rno-miR-298-5p, rno-miR-24-3p, rno-miR-29c-3p, rno-miR-92a-3p, rno-miR-29b-3p, rno-miR-497-5p, rno-miR-124-3p, rno-miR-290, rno-miR-374-5p, rno-miR-25-3p
